lipopolysaccharide
Escherichia coli K-12, iModulonDB, PRECISE 278

Function: Lipopolysaccharide biosynthesis
Category: Biological Enrichment
Method: independent component analysis of RNA-seq profiles; genes with weights of opposite sign move in opposite directions

Genes (36):
- waaS (lipopolysaccharide core biosynthesis protein WaaS): weight +0.205
- wbbK (putative glycosyltransferase WbbK): weight +0.175
- waaU (putative ADP-heptose:LPS heptosyltransferase 4): weight +0.163
- appY (DNA-binding transcriptional activator AppY): weight +0.150
- yfdI (serotype-specific glucosyl transferase YfdI): weight +0.150
- wbbH (putative O-antigen polymerase): weight +0.145
- gnsB (protein GnsB): weight +0.130
- waaZ (lipopolysaccharide core biosynthesis protein WaaZ): weight +0.127
- waaL (O-antigen ligase): weight +0.125
- waaJ (UDP-glucose:(glucosyl)LPS alpha-1,2-glucosyltransferase): weight +0.124
- gadE (DNA-binding transcriptional activator GadE): weight +0.119
- yfjW (uncharacterized protein YfjW): weight +0.118
- b3423_1: weight -0.114
- waaY (lipopolysaccharide core heptose (II) kinase): weight +0.114
- ydcD (uncharacterized protein YdcD): weight +0.113
- rfbX (polyisoprenol-linked O16-antigen repeat unit flippase): weight +0.112
- ymfD (putative SAM-dependent methyltransferase YmfD): weight +0.109
- wbbI (beta-1,6-galactofuranosyltransferase WbbI): weight +0.102
- waaO (UDP-D-glucose:(glucosyl)LPS alpha-1,3-glucosyltransferase): weight +0.095
- yjgL (protein YjgL): weight +0.094
- glf (UDP-galactopyranose mutase): weight +0.089
- htrL (protein HtrL): weight +0.089
- b4571_1: weight +0.087
- yibA (putative lyase containing HEAT-repeat): weight +0.083
- ydfO (DUF1398 domain-containing protein YdfO): weight +0.079
- nanX (2,7-anhydro-N-acetylneuraminate transporter NanX): weight +0.077
- b4659_2: weight +0.077
- b4571_2: weight +0.076
- hypC (hydrogenase maturation factor HypC): weight -0.075
- ybcM (putative DNA-binding transcriptional regulator): weight +0.068
- mcrC (Type IV methyl-directed restriction enzyme EcoKMcrBC subunit): weight +0.068
- trkG (Na(+)-dependent K(+) transporter TrkG): weight +0.066
- mcrB (5-methylcytosine-specific restriction enzyme subunit McrB;mcrB-S): weight +0.066
- yqeH (putative LuxR family transcriptional regulator YqeH): weight +0.062
- lit (cell death peptidase Lit): weight +0.061
- b4038_3: weight +0.058
